Disease: orofaciodigital syndrome XVI
Species: Homo sapiens
Database: Alliance of Genome Resources disease annotations
Description: An orofaciodigital syndrome that has material basis in homozygous or compound heterozygous mutation in the TMEM107 gene on chromosome 17p13.
Identifier: DOID:0080254
Synonyms: OFD16; OFDS XVI; oral-facial-digital syndrome, type XVI
Parent terms: is a autosomal recessive disease; is a orofaciodigital syndrome
Evidence codes: IAGP association of genotype and phenotype

Associated genes (1):
- TMEM107 (transmembrane protein 107): implicated, IAGP
